# Prematurely aged appearance

Organism: Homo sapiens
Source: DisGeNET, all sources
Class: Finding

Score 0.1 to 0.3 (40):
- AEBP1 (AE binding protein 1)
- ATR (ATR checkpoint kinase)
- CENPE (centromere protein E)
- ELN (elastin)
- ERCC2 (ERCC excision repair 2, TFIIH core complex helicase subunit)
- ERCC3 (ERCC excision repair 3, TFIIH core complex helicase subunit)
- ERCC4 (ERCC excision repair 4, endonuclease catalytic subunit)
- ERCC5 (ERCC excision repair 5, endonuclease)
- GHR (growth hormone receptor)
- GTF2E2 (general transcription factor IIE subunit 2)
- GTF2I (general transcription factor IIi)
- INSR (insulin receptor)
- KRT5 (keratin 5)
- KRT14 (keratin 14)
- LIMK1 (LIM domain kinase 1)
- PCNT (pericentrin)
- PYCR1 (pyrroline-5-carboxylate reductase 1)
- RBBP8 (RB binding protein 8, endonuclease)
- RFC2 (replication factor C subunit 2)
- CLIP2 (CAP-Gly domain containing linker protein 2)
- RNF113A (ring finger protein 113A)
- BAZ1B (bromodomain adjacent to zinc finger domain 1B)
- RECQL4 (RecQ like helicase 4)
- GTF2IRD1 (GTF2I repeat domain containing 1)
- PTDSS1 (phosphatidylserine synthase 1)
- TRAIP (TRAF interacting protein)
- PLK4 (polo like kinase 4)
- RAB3GAP1 (RAB3 GTPase activating protein catalytic subunit 1)
- CEP152 (centrosomal protein 152)
- RAB3GAP2 (RAB3 GTPase activating non-catalytic protein subunit 2)
- TBL2 (transducin beta like 2)
- SLC25A24 (solute carrier family 25 member 24)
- CPAP (centrosome assembly and centriole elongation protein)
- SLC2A10 (solute carrier family 2 member 10)
- ATRIP (ATR interacting protein)
- ANTXR1 (ANTXR cell adhesion molecule 1)
- GORAB (golgin, RAB6 interacting)
- TWIST2 (twist family bHLH transcription factor 2)
- MPLKIP (M-phase specific PLK1 interacting protein)
- GTF2H5 (general transcription factor IIH subunit 5)

UMLS: C1857656
